netrin receptor activity (GO:0005042)
Mus musculus, miEAA, GO Annotations indirect mature

microRNAs (30):
- mmu-miR-144-3p
- mmu-miR-149-5p
- mmu-miR-150-5p
- mmu-miR-151-3p
- mmu-miR-15a-5p
- mmu-miR-1903
- mmu-miR-1b-5p
- mmu-miR-24-3p
- mmu-miR-297b-3p
- mmu-miR-30e-5p
- mmu-miR-320-3p
- mmu-miR-328-3p
- mmu-miR-329-3p
- mmu-miR-362-3p
- mmu-miR-425-5p
- mmu-miR-466a-3p
- mmu-miR-466d-3p
- mmu-miR-466e-3p
- mmu-miR-466f-3p
- mmu-miR-466i-3p
- mmu-miR-466m-3p
- mmu-miR-466n-3p
- mmu-miR-466o-3p
- mmu-miR-466q
- mmu-miR-467g
- mmu-miR-5046
- mmu-miR-5101
- mmu-miR-5127
- mmu-miR-669m-3p
- mmu-miR-9-5p
